Gene list: egln1
Species: Homo sapiens
Database: Harmonizome dataset GeneRIF Biological Term Annotations
Description: egl-9 family hypoxia-inducible factor 1. The protein encoded by this gene catalyzes the post-translational formation of 4-hydroxyproline in hypoxia-inducible factor (HIF) alpha proteins. HIF is a transcriptional complex that plays a central role in mammalian oxygen homeostasis. This protein functions as a cellular oxygen sensor, and under normal oxygen concentration, modification by prolyl hydroxylation is a key regulatory event that targets HIF subunits for proteasomal destruction via the von Hippel-Lindau ubiquitylation complex. Mutations in this gene are associated with erythrocytosis familial type 3 (ECYT3). [provided by RefSeq, Nov 2009] (NCBI Entrez Gene Database, 54583)
Set type: biological term
Association: gene-biological term associations from literature-supported statements describing functions of genes
Measurement: association by literature curation

Genes (5):
EGLN1 EPAS1 PPARA HIF1A VHL
